Fourth heart sound
Homo sapiens, Human Phenotype Ontology gene annotations

The fourth heart sound (S4) is a low-pitched sound that occurs just before the first heart sound (S1) when the atria contract to force blood into the left ventricle, that is, coincident with late diastolic filling of the ventricle due to atrial contraction.

Identifier: HP:0031659
Synonyms: Atrial gallop; Presystolic gallop; S4
Parent terms: is a Gallop rhythm

Genes with this phenotype in their diseases (1):
- MYH7 (myosin heavy chain 7): myopathy, myosin storage, autosomal recessive (OMIM:255160, 1/3)
